Organism: Homo sapiens
Source: Harmonizome dataset DisGeNET Gene-Phenotype Associations
Set type: phenotype
Association: gene-phenotype associations curated from genetic association studies
Measurement: genetic association by data aggregation from genome-wide association and other genetic association studies

Genes (55):
- PDGFRB (platelet derived growth factor receptor beta)
- FANCA (FA complementation group A)
- BRIP1 (BRCA1 interacting DNA helicase 1)
- FANCL (FA complementation group L)
- BRCA1 (BRCA1 DNA repair associated)
- MAPRE2 (microtubule associated protein RP/EB family member 2)
- FANCF (FA complementation group F)
- HRAS (HRas proto-oncogene, GTPase)
- TUBB (tubulin beta class I)
- SLC6A19 (solute carrier family 6 member 19)
- ERCC4 (ERCC excision repair 4, endonuclease catalytic subunit)
- FANCB (FA complementation group B)
- AKT1 (AKT serine/threonine kinase 1)
- SLX4 (SLX4 structure-specific endonuclease subunit)
- CHN1 (chimerin 1)
- FANCG (FA complementation group G)
- NOTCH3 (notch receptor 3)
- MTOR (mechanistic target of rapamycin kinase)
- MAFB (MAF bZIP transcription factor B)
- GJB6 (gap junction protein beta 6)
- COL3A1 (collagen type III alpha 1 chain)
- SPINK5 (serine peptidase inhibitor Kazal type 5)
- PALB2 (partner and localizer of BRCA2)
- GNA11 (G protein subunit alpha 11)
- TNFRSF1B (TNF receptor superfamily member 1B)
- KIT (KIT proto-oncogene, receptor tyrosine kinase)
- FANCI (FA complementation group I)
- COL25A1 (collagen type XXV alpha 1 chain)
- UBE2T (ubiquitin conjugating enzyme E2 T)
- SDHA (succinate dehydrogenase complex flavoprotein subunit A)
- GNAQ (G protein subunit alpha q)
- KRAS (KRas proto-oncogene, GTPase)
- RFWD3 (ring finger and WD repeat domain 3)
- HGD (homogentisate 1,2-dioxygenase)
- RAD51C (RAD51 paralog C)
- FANCD2 (FA complementation group D2)
- SDHC (succinate dehydrogenase complex subunit C)
- RAD51 (RAD51 recombinase)
- IKBKG (inhibitor of nuclear factor kappa B kinase regulatory subunit gamma)
- BRCA2 (BRCA2 DNA repair associated)
- FANCE (FA complementation group E)
- SDHB (succinate dehydrogenase complex iron sulfur subunit B)
- XRCC2 (X-ray repair cross complementing 2)
- CD28 (CD28 molecule)
- FANCM (FA complementation group M)
- PDGFRA (platelet derived growth factor receptor alpha)
- MAD2L2 (mitotic arrest deficient 2 like 2)
- NRAS (NRAS proto-oncogene, GTPase)
- CARD14 (caspase recruitment domain family member 14)
- CASR (calcium sensing receptor)
- CTLA4 (cytotoxic T-lymphocyte associated protein 4)
- FANCC (FA complementation group C)
- LBR (lamin B receptor)
- PTEN (phosphatase and tensin homolog)
- DNASE1L3 (deoxyribonuclease 1L3)

Gene set: Irregular Hyperpigmentation
Link: https://www.disgenet.org/browser/0/1/0/C1860236
